Organism: Caenorhabditis elegans
Source: WormBase phenotype annotations

Genes whose perturbation gives this phenotype (3):
- tebp-1 (SPK domain-containing protein): (allele) WBPaper00061407
- pot-1 (Protection of telomeres homolog 1): (allele) WB:WBVar00250599
- tebp-2 (SPK domain-containing protein): (allele) WBPaper00061407

Further genes annotated to more specific terms (6):
- hus-1 (Checkpoint protein)
- pot-2 (Protection of telomeres homolog 2)
- 3R5.3
- trt-1 (Telomerase reverse transcriptase)
- pot-3 (Protection of telomeres protein 1 ssDNA-binding domain-containing protein)
- rfs-1 (RAD51-like protein 1)

Phenotype: telomere homeostasis variant
Animals exhibit variations in the processes that affect and monitor the activity of telomeric proteins and the length of telomeric DNA, which allow the chromosome to persist from generation to generation, compared to control.
Identifier: WBPhenotype:0001673
Parent terms: is a cell homeostasis metabolism variant
Child terms with annotated genes: telomere length regulation variant (8)
